Organism: Xenopus tropicalis
Source: Alliance of Genome Resources disease annotations
Evidence codes: IEA electronic annotation

Associated genes (1):
- hdac2 (histone deacetylase 2): implicated via orthology, IEA based on Hdac2 (Rno)

Disease: Peyronie's disease
A condition characterized by hardening of the PENIS due to the formation of fibrous plaques on the dorsolateral aspect of the PENIS, usually involving the membrane (tunica albuginea) surrounding the erectile tissue (corpus cavernosum penis). This may eventually cause a painful deformity of the shaft or constriction of the urethra, or both.
Identifier: DOID:8616
Synonyms: fibrous cavernitides; fibrous cavernitis; induratio penis plastica; Penile Fibromatosis; penile induration; Peyronie's fibromatosis
Parent terms: is a penile disease; is a connective tissue disease
